Structure: basisphenoid cartilage condensation
Species: Mus musculus
Database: Alliance of Genome Resources curated wild-type expression
Identifier: EMAPA:18338
Parent terms: is a chondrocranium cartilage condensation; part of chondrocranium
Aspect: anatomical structure

Genes expressed here (12):
- Arsi (arylsulfatase i): (TS22, RNA in situ) PMID:20503373
- Col24a1 (collagen, type XXIV, alpha 1): (TS22, RNA in situ) PMID:12874293
- Cthrc1 (collagen triple helix repeat containing 1): (TS22, RNA in situ) PMID:16678498
- Gal (galanin and GMAP prepropeptide): (TS22, immunohistochemistry) PMID:19263439
- Matn4 (matrilin 4): (TS22, immunohistochemistry) PMID:11279097
- Mecp2 (methyl CpG binding protein 2): (TS22, RNA in situ) PMID:15780747
- Ofcc1 (orofacial cleft 1 candidate 1): (TS22, RNA in situ) PMID:19766735
- Ptp4a1 (protein tyrosine phosphatase 4a1): (TS22, RNA in situ) PMID:10194868
- Scube3 (signal peptide, CUB domain, EGF-like 3): (TS22, RNA in situ) PMID:17258941
- Serpine2 (serine (or cysteine) peptidase inhibitor, clade E, member 2): (TS22, RNA in situ) PMID:8306878
- Stc1 (stanniocalcin 1): (TS22, immunohistochemistry) PMID:10810309
- Sulf2 (sulfatase 2): (TS22, RNA in situ) PMID:20503373
